Organism: Homo sapiens
Source: Enrichr library Rummagene kinases
Set type: gene sets mined from supplementary tables of open-access papers
Resource: https://rummagene.com/

Genes (18):
- APAF1 (apoptotic peptidase activating factor 1)
- CALML5 (calmodulin like 5)
- CTBP2 (C-terminal binding protein 2)
- CTNNA2 (catenin alpha 2)
- DDB2 (damage specific DNA binding protein 2)
- ERBB2 (erb-b2 receptor tyrosine kinase 2)
- FGF12 (fibroblast growth factor 12)
- FGFR3 (fibroblast growth factor receptor 3)
- GLI2 (GLI family zinc finger 2)
- INPPL1 (inositol polyphosphate phosphatase like 1)
- KDR (kinase insert domain receptor)
- LAMC3 (laminin subunit gamma 3)
- NFAT5 (nuclear factor of activated T cells 5)
- PDGFB (platelet derived growth factor subunit B)
- PIK3CA (phosphatidylinositol-4,5-bisphosphate 3-kinase catalytic subunit alpha)
- SETD1B (SET domain containing 1B, histone lysine methyltransferase)
- SMAD1 (SMAD family member 1)
- STAG2 (STAG2 cohesin complex component)

Gene list: PMC4592753-13058 2015 642 MOESM7 ESM.xlsx-Mutated Genes In pathways-MAP4K1 MAP4K1
Study: PMC4592753
